# Muscular Atrophy

Organism: Homo sapiens
Source: DisGeNET, curated associations
Class: Pathologic Function

Associated genes (15):
- FBXO32 (F-box protein 32): score 0.54; CTD; 1 papers
- TRIM63 (tripartite motif containing 63): score 0.51; CTD; 1 papers
- GH1 (growth hormone 1): score 0.31; CTD; 1 papers
- AKT1 (AKT serine/threonine kinase 1): score 0.30; CTD; 1 papers
- AMPD1 (adenosine monophosphate deaminase 1): score 0.30; CTD; 1 papers
- CTNNB1 (catenin beta 1): score 0.30; CTD; 1 papers
- GSK3B (glycogen synthase kinase 3 beta): score 0.30; CTD; 1 papers
- IGF1 (insulin like growth factor 1): score 0.30; CTD; 1 papers
- KCNH2 (potassium voltage-gated channel subfamily H member 2): score 0.30; CTD; 1 papers
- PRKAR1A (protein kinase cAMP-dependent type I regulatory subunit alpha): score 0.30; CTD; 1 papers
- SOD1 (superoxide dismutase 1): score 0.30; CTD; 1 papers
- TNF (tumor necrosis factor): score 0.30; CTD; 1 papers
- TTPA (alpha tocopherol transfer protein): score 0.30; CTD; 1 papers
- CITED2 (Cbp/p300 interacting transactivator with ED-rich tail 2): score 0.30; CTD; 1 papers
- WWTR1 (WW domain containing transcription regulator 1): score 0.30; CTD; 1 papers

UMLS: C0026846
